Organism: Bos taurus
Source: Gene Ontology annotations
Aspect: molecular function
Evidence codes: IEA electronic annotation

Genes annotated directly (1):
- GLUD1 (glutamate dehydrogenase 1): enables, IEA

Further genes annotated to more specific terms (1):
ASPDH

GO term: oxidoreductase activity, acting on the CH-NH2 group of donors, NAD or NADP as acceptor
Catalysis of an oxidation-reduction (redox) reaction in which a CH-NH2 group acts as a hydrogen or electron donor and reduces NAD+ or NADP.
Identifier: GO:0016639
Parent terms: is a oxidoreductase activity, acting on the CH-NH2 group of donors
Child terms with annotated genes: amino-acid dehydrogenase [NAD(P)+] activity (2)
